GO term: phospholipase D activator activity
Species: Mus musculus
Database: Gene Ontology annotations
Description: Binds to and increases the activity of the enzyme phospholipase D.
Identifier: GO:1990583
Parent terms: is a phospholipase activator activity
Aspect: molecular function
Evidence codes: IEA electronic annotation; ISO sequence orthology; ISS sequence or structural similarity

Genes annotated directly (3):
- Arf1 (ARF GTPase 1): enables, ISO
- Arf4 (ARF GTPase 4): enables, IEA; ISO
- Arl1 (ADP-ribosylation factor-like 1): enables, ISS; IEA; ISO
